GO term: medium-chain fatty acid-CoA ligase activity
Species: Homo sapiens
Database: Gene Ontology annotations
Description: Catalysis of the reaction: a medium-chain fatty acid + ATP + CoA = a medium-chain fatty acyl-CoA + AMP + diphosphate. A medium-chain fatty acid has an aliphatic tail containing 6 to 12 carbons.
Identifier: GO:0031956
Synonyms: medium-chain fatty-acid-CoA ligase activity; medium-chain-fatty-acid-CoA ligase activity
Parent terms: is a fatty acid-CoA ligase activity
Child terms with annotated genes: decanoate-CoA ligase activity (4)
Aspect: molecular function
Evidence codes: EXP inferred from experiment; IBA biological aspect of ancestor; IDA direct assay; IEA electronic annotation; ISS sequence or structural similarity

Genes annotated directly (10):
- ACSM2A (acyl-CoA synthetase medium chain family member 2A): enables, IDA PMID:19345228; IEA; ISS
- ACSM2B (acyl-CoA synthetase medium chain family member 2B): enables, EXP PMID:10434065; IEA
- ACSF2 (acyl-CoA synthetase family member 2): enables, IDA PMID:17762044; IEA; IBA
- ACSL3 (acyl-CoA synthetase long chain family member 3): enables, IEA; ISS
- ACSM6 (acyl-CoA synthetase medium chain family member 6): enables, IEA; ISS
- ACSM1 (acyl-CoA synthetase medium chain family member 1): enables, IDA PMID:10434065; IDA PMID:11470804; IEA
- ACSM4 (acyl-CoA synthetase medium chain family member 4): enables, IEA; ISS
- ACSM3 (acyl-CoA synthetase medium chain family member 3): enables, IDA PMID:11772874; IEA
- ACSS3 (acyl-CoA synthetase short chain family member 3): enables, ISS; IEA
- ACSM5 (acyl-CoA synthetase medium chain family member 5): enables, IEA
